# endonucleolytic cleavage involved in rrna processing

Organism: Homo sapiens
Source: Harmonizome dataset GO Biological Process Annotations 2015
Set type: biological process

Any endonucleolytic cleavage involved in the conversion of a primary ribosomal RNA (rRNA) transcript into a mature rRNA molecule. Some endonucleolytic cleavages produce the mature end, while others are a step in the process of generating the mature end from the pre-rRNA. (Gene Ontology, GO_0000478)

Genes (7):
BOP1, NOL9, NOP14, RCL1, RPS21, RPSA, UTP20

Link: http://amigo.geneontology.org/amigo/term/GO:0000478
